Disease: hereditary spastic paraplegia 79B
Species: Mus musculus
Database: Alliance of Genome Resources disease annotations
Description: A hereditary spastic paraplegia characterized by onset of spastic paraplegia and optic atrophy in the first decade of life that has material basis in homozygous or compound heterozygous mutation in the UCHL1 gene on chromosome 4p13.
Identifier: DOID:0112344
Synonyms: autosomal recessive spastic paraplegia 79B; early-onset progressive neurodegeneration-blindness-ataxia-spasticity syndrome; NDGOA; neurodegeneration with optic atrophy, childhood-onset; SPG79B
Parent terms: is a autosomal recessive disease; is a hereditary spastic paraplegia
Evidence codes: IEA electronic annotation

Associated genes (1):
- Uchl1 (ubiquitin carboxy-terminal hydrolase L1): implicated via orthology, IEA based on UCHL1 (Hsa)
